Factor: MED26 (mediator complex subunit 26)
Species: Homo sapiens
Database: ChIP-Atlas target genes
Method: ChIP-seq peaks within 5 kb of the transcription start site, averaged over public experiments; at most 1,000 genes are listed

Genes ranked by mean peak score (1000):
LRP6, MNAT1, MRPL39, PRMT2IP, CHEK1, SLC16A7, SEPTIN7, SAR1B, MYO9B, HAUS8, RRP15, PBLD, HNRNPH3, ANP32E, C8orf33, TRDMT1, NDUFS2, ADAMTS4, SELENOF, HS2ST1, TMEM242, PCIF1, NR1H3, ACP2, RPP21,
SEC62, BMS1, GTF3C5, MPDU1, LOC100996842, CD68, AGPAT4, RPS6, SF3B3, COG4, CSNK1G3, RPL34, AP3S2, PPM1G, RNF26, NFKBIL1, DDX39B, ATP6V1G2, PPP1R8, RPS7, PLEKHM3, NTMT1, RPS11, RBM34, NSFL1C,
NME1-NME2, NME1, TANK, TAF15, TMEM79, SMG5, SNRPB, COPS4, EIF2D, RPL17-C18orf32, RPL17, DENR, TOR1AIP2, TOR1AIP1, KAT6A, MATR3, CHURC1-FNTB, CHURC1, DDX1, NRDC, ATXN7L2, WDR74, RPS3A, MRPL27, EME1,
ZSCAN25, RPS28, NDUFA7, SUGCT, MPLKIP, MRPS7, GGA3, SNRNP70, NGRN, YWHAE, CSNK1A1, NDUFAF1, MED28, GPN1, CCDC121, VPS25, NUDT1, MRM2, KRR1, DOHH, MRPL58, PHB2, TMEM87A, GANC, MYH7B,
GSS, RPL31, SIRT4, SOCS1, WDR97, MAF1, COA1, INKA2, DDX20, MITD1, CCT2, TCF19, CCHCR1, CITED2, MCU, REXO5, ERI2, MRPL1, ASH2L, RPL24, TARDBP, RMI1, HNRNPK, RPL29, EIF3G,
DHX9, MBTPS2, POLDIP3, LUZP1, ZNF771, MAML1, TMBIM6, PSMF1, RBM28, NKIRAS1, C18orf32, TAF12, RPL15, NOM1, MRPS28, SNRPE, GDI2, RPL18A, SUPT7L, SLC4A1AP, EIF3E, MAPK6, NUP54, ZFAND1, PPP1R27,
MCRIP1, MCL1, MRPL42, ZWILCH, RPL4, CSDE1, UTP11, QTRT1, PTPN21, EIF3A, RPF1, GADD45GIP1, RPL5, RPS5, TSPAN10, NPLOC4, OGA, NELFA, UQCC2, RPS15, TMEM107, RFX3, RPS10-NUDT3, RPS10, ZNF875,
RPL38, ZNF34, RPL8, TOMM22, NDUFA12, SIL1, PRDX3, P4HB, ARID4A, MRPL48, RPLP1, TMA16, NARF, NOL8, CENPP, RPL35, ARPC5L, COMMD1, RSL1D1, ENGASE, EIF4G3, CDKAL1, PNRC2, ZNF653, PSMD12,
UBE3B, TOPORS, TZMP1, ACBD6, PTPN6, C12orf57, ZNF35, ERCC6L2, PRMT2, RPL32, CHCHD10, C22orf15, RPRD2, TPRA1, MCM2, CDK12, SLC25A21, XTBD1, CARHSP1, TSLIG3B, ZNF621, PHKG2, PPP2R1B, MYSM1, CCT4,
TSPAN17, GTF2H2, TTI1, RPRD1B, RPTOR, RAD54L2, EEF1AKMT4-ECE2, EEF1AKMT4, ALG3, SF3B5, SAV1, ZNF296, GEMIN7, GTF2H2C_2, RELB, PPP2R2A, MTRNR2L2, MSH3, DHFR, PCNP, RPS14, ATP5MF-PTCD1, ATP5MF, CLYBL, SLIRP,
ALKBH1, KANSL2, NFATC2IP, RPS29, GTF2H2C, RPL11, USP36, PDE6D, COPS7B, ATAD2, TM9SF4, DLAT, ZSWIM1, WDR43, DHPS, C22orf39, ARF6, TRUB1, MCM6, GTF3C3, RPS3, IWS1, NACA, DDX47, AGK,
ETAA1, NCOA5, FAM204A, TRIM39-RPP21, TRIM39, GTF2A2, RNF220, CARD8, USE1, LSM14A, RPL6, L3MBTL2, EED, UBE2V2, INTS15, MED1, MICU2, TIGD5, EEF1D, CCDC88A, RPL13, RPS19, STXBP3, AFTPH, CPPED1,
PEX3, DHX36, ADAT2, DNTTIP2, ACYP2, MTRNR2L8, SUB1, ALG10B, SKA3, MRPL57, EEF1G, IPO11, KNTC1, BLOC1S2, COPZ1, ZNF124, SPDL1, DCAF8, LRCH3, PSMB4, EEF1AKMT2, WARS2, UBA2, KIF5B, MTBP,
MRPL13, ATF3, RPL37A, GTSF1, FASTKD4, DNAJB1, PIGW, MYO19, CCDC90B, ACOT9, LRRC59, NEK9, NMT1, DCAKD, RHNO1, FOXM1, PPP4R3A, PRPSAP2, PSMC3, NOL11, MRPS9, TATDN3, NSL1, POLB, NBN,
C14orf119, ACIN1, CENPH, MAK16, QRICH1, PTGR2, GCN1, PMF1-BGLAP, PMF1, HDAC4, RPL27A, NCAPH2, LMF2, DCPS, LZTR1, NDUFB1, CPSF2, FEM1B, SMNDC1, ZNF770, EXOSC2, BBS1, PUF60, ABTB1, USP21,
NUP205, ELAC1, CNNM2, INTS5, LUC7L3, THBS4, MTX3, PARP2, EIF3H, NDUFC2-KCTD14, NDUFC2, COA7, NAA60, RPL7A, MED22, COIL, TBC1D19, CDC6, NFYC, ARHGAP19, SMC3, CCDC200, SPC24, DPY19L4, GPATCH3,
SLC39A4, CPSF1, PSMD5, PRADC1, CCT7, SMC1A, RIBC1, RPL27, APRT, WDHD1, SOCS4, RAD23A, CCNC, TBC1D14, COL23A1, RPL37, PHF5A, ACO2, MRPL3, CASC3, NHERF1, TIMM17A, SPG7, ZNF397, EIF4A3,
RITA1, DDX54, DDX6, MAN2C1, TTI2, SMCHD1, BLOC1S6, BCL2L13, CACUL1, TECR, ZCCHC10, RBM26, RFWD3, EXOSC3, ZNF280D, MTERF1, TGOLN2, EPC2, ANAPC1, CSNK1D, MAD1L1, GTF2H3, EIF2B1, TAF6, CNPY4,
EIF2AK1, TRA2B, TMEM18, MRPL21, IGHMBP2, UBIAD1, CCDC137, MRPL38, JRK, RPL30, MBD3, NUP107, ZNF629, RBM15, HELLS, RPL7, RDH10, PUS7, RBM12, CPNE1, SRSF1, MOCS3, METTL23, JMJD6, DPM1,
ZNF414, KIFBP, USP42, H4C15, H4C14, IBA57, MRPL44, FUS, RABEP1, RBM25, IPO9, FAM133B, HNRNPA3, ELOB, WDR36, ZNF487, SNRPD1, DRC9, RPA2, PNN, RPS24, POLR3A, PUM1, ZNF101, TANGO6,
POLE2, KLHDC1, ATP13A1, TIPIN, LDHB, PGGT1B, LATS1, RPL9, LIAS, C6orf89, BORCS7, METTL18, FIRRM, SHLD1, TEN1, ACOX1, TSEN15, RPL36AL, MGAT2, BPTF, TTC4, EIF3D, SENP1, PFKM, TMEM161A,
TAS1R1, NOL9, RAB8A, TIMM50, HEXD, ARL14EP, RPL35A, ING5, BTF3, NOL10, TXNDC15, COQ9, CIAPIN1, MPHOSPH10, MCEE, HASPIN, INTS12, GSTCD, RAD23B, PTCD2, MRPS27, ZNF317, AHCY, CEP20, HMGCL,
TSNAXIP1, RANBP10, TRAPPC6B, SYP, DSTYK, RPSA, RACK1, PTPN2, ANKRD13C, NOB1, TMED10, GPATCH4, ERGIC2, DR1, CYC1, C19orf12, NSRP1, TCERG1, ZNF574, SRSF4, WTAP, SOD2, TRIP4, RPL13A, STX18,
ELAVL1, RBM14-RBM4, RBM14, ZNRF3, ASCC1, ANAPC16, TBL2, MRPS14, RPS15A, MAP3K3, UBXN8, TMEM168, ANAPC5, BUB3, INTS7, DTL, LEO1, ISCA1, CZIB, TMEM128, PRNP, MRPS18B, NANP, DRG2, POLA2,
CAD, ALG6, FRA10AC1, DNAJC9, TATDN1, NDUFB9, CHAMP1, ZZZ3, PSMA2, MRPL32, ZNF572, RPS8, SF3A2, PLEKHJ1, RPL10A, MRPL45, KHDC4, NOP14, GRK4, AKIRIN2, RNF6, TUT1, KICS2, NSUN3, DHFR2,
SLC5A6, ATRAID, DCP1A, STYXL1, ZNF384, HSPA9, USF1, TMEM260, ZKSCAN1, FASTKD2, ZNF248, UBE2L3, DARS1, ZER1, ELP3, RPL26, ETNK1, WDR11, FNTB, PCNT, C21orf58, UMPS, PPIL1, TTC17, LONP1,
CATSPERD, HMGN2, PELP1, PSMB6, THUMPD3, DDX42, CCDC47, TMEM209, SSMEM1, NDUFAF6, ITGB3BP, EFCAB7, RUVBL1, HNRNPA0, THAP7, ZNF121, UBE2D3, PABPC1, UQCRB, ZNF195, YEATS4, VPS52, RPS18, B3GALT4, H4C11,
OCIAD1, TXNRD2, COMT, BRK1, TOMM7, LRR1, POFUT1, PLAGL2, ZNF143, ZKSCAN2, ASPSCR1, DNAJA3, ERICH4, DMAC2, BRPF1, SSRP1, P2RX3, HNRNPR, PRPF38B, SLX9, LANCL2, CKS2, MCRS1, PSMC5, FTSJ3,
WDR4, TPGS1, SMARCE1, SART1, LUC7L2, ATG4D, UBA52, CLTC, CLASRP, ZNF207, YIPF3, POLR1C, UHRF1, NANS, XRRA1, SPCS2, SPOPL, PIGO, DPY30, PSMC1, AZIN1, RBM27, LIN7C, TAF2, PLPBP,
ARID1A, ZDHHC7, TKFC, DDB1, TAF7, PRRC2A, AIF1, ACTR8, TOR1A, ROCK2, MRPL20, TM2D1, ANKHD1-EIF4EBP3, ANKHD1, AAR2, NUS1, PTBP1, OXNAD1, DPH3, STIP1, PCCB, ABL1, AMD1, TTC32, IFT56,
SCFD1, KMT2E, GOSR1, RNPS1, INTS8, THG1L, COMMD10, RFXANK, BORCS8, NDUFS3, KBTBD4, JAGN1, ATP6V0C, PPM1D, HNRNPC, YLPM1, MTRNR2L1, NRF1, CYBA, TTC23, LRRC28, VPS36, CKAP2, MTHFS, LRRC37A3,
MAPK1IP1L, PSMD11, NOLC1, TMED1, KAT8, SRSF6, IQCH, AAGAB, METTL2A, SLC3A2, HEATR6, CDK19, TRIP11, RCC1L, EEFSEC, MTREX, DHX29, CNBP, PSMD4, SSBP1, RUFY1, RPL14, CENPBD1P, MICOS10-NBL1, MICOS10,
SUCLG2, PSMD8, TNFSF9, PSMB7, ZNF180, EMC2, DBR1, SLC39A9, ERH, MRFAP1, PEX39, TAB1, METTL1, FEM1A, EEF1AKMT3, CYP27B1, HUS1, TYW3, CRYZ, NLE1, POLR2C, VCPKMT, MTF2, ZNF148, USHBP1,
BABAM1, TEFM, ANAPC10, ABCE1, NUMA1, LRTOMT, MRPS24, HGH1, WDR77, ATP5PB, NT5C, HNRNPM, RPL22, LRPAP1, REXO4, ADAMTS13, NIP7, COG8, MANBAL, VBP1, H4C12, SPATA17, PTPDC1, PBRM1, GPATCH2,
GNL3, B4GALT3, CSPP1, COPS5, SEC22C, NKTR, EIF3M, ANKRD54, ALKBH5, PDLIM7, USP9X, ARHGEF3, KLHL27, FARSA, CALR, TMX1, RPS4X, PYCR3, DGCR8, PCF11, YTHDC2, TJAP1, PCID2, CUL4A, TSR1,
SGSM2, PIGU, USP48, SF1, RPP25L, NUBP1, IREB2, EMSY, PRPF4, CDC26, TRNT1, RFC3, NSMCE4A, SUMF1, FAM91A1, HTRA2, DQX1, SLC71A1, UPF1, MAGOHB, RPUSD3, CSTF3, TEX46, KDM1A, FOXJ3,
GOLGA3, ATP5MC1, SELENOT, EIF3L, ITFG2, INTS13, FGFR1OP2, FBXW8, PAK4, NME2, GATAD1, ZBTB25, ZBTB1, FAM3C, ZCCHC4, CWF19L2, VDAC2, PSMB5, PFDN4, PFDN2, NIT1, ZNF518A, TRMT6, MCM8, SEH1L,
AMOTL2, ZNF189, MRPL50, EIF4B, NDUFS4, DUSP12, SDAD1, TWNK, PRKCSH, MRPL43, ODAD3, MSH5, GCFC2, CLIC1, MRPL17, UHMK1, MAGEF1, XBP1, MRPL37, CYB5R5, CWF19L1, TLE3, F11R, TMEM258, FEN1,
EPC1, DNAJA1, APTX, GTF3C6, PARPBP, NUP37, C19orf48P, ZDHHC5, ING3, ACACA, HSP90AA1, SPHK2, RPL18, SACK1E, DSCC1, COPB2, TSC1, GFI1B, SREK1, MYH14, ANKRD17, MRPS16, SNRPD3, GUCD1, UQCC6,
FBXO7, S100A13, MKRN3, CHTOP, NFU1, HERC1, PHC3, SRRM2, PTCD3, POLR1A, NME6, SLC30A6, XRCC2, SFT2D3, VMP1, PTRH2, MRPL40, HIRA, USP47, CSE1L, OSTC, SECISBP2, SPAG7, DNAJB12, UTP4
